Compound: chlorhexidine
Species: Homo sapiens
Database: DSigDB
Evidence: approved drug, ChEMBL activity

Targets (15):
- ATXN2 (ataxin 2): Potency 31622.8 nM
- CYP2D6 (cytochrome P450 family 2 subfamily D member 6 (gene/pseudogene)): AC50 7943.28 nM; Potency 7943.3 nM
- EHMT2 (euchromatic histone lysine methyltransferase 2): Potency 14125.4 nM
- GBA1 (glucosylceramidase beta 1): Potency 16343.3 nM; Potency 6309.6 nM
- HKDC1 (hexokinase domain containing 1): IC50 8990.0 nM
- HTT (huntingtin): Potency 14125.4 nM
- IDH1 (isocitrate dehydrogenase (NADP(+)) 1): Potency 14581.0 nM
- MC4R (melanocortin 4 receptor): IC50 1997.0 nM
- PAX8 (paired box 8): AC50 5690.0 nM
- PLIN1 (perilipin 1): IC50 2312.0 nM
- RAD52 (RAD52 DNA repair protein): AC50 1700.0 nM
- RORC (RAR related orphan receptor C): Potency 26603.2 nM
- TARDBP (TAR DNA binding protein): Potency 25118.9 nM
- UBE2N (ubiquitin conjugating enzyme E2 N): IC50 3012.0 nM; IC50 2197.0 nM
- USP1 (ubiquitin specific peptidase 1): Potency 56234.1 nM
